fatty acid biosynthetic process
Candida dubliniensis CD36, Gene Ontology annotations

The chemical reactions and pathways resulting in the formation of a fatty acid, any of the aliphatic monocarboxylic acids that can be liberated by hydrolysis from naturally occurring fats and oils. Fatty acids are predominantly straight-chain acids of 4 to 24 carbon atoms, which may be saturated or unsaturated; branched fatty acids and hydroxy fatty acids also occur, and very long chain acids of over 30 carbons are found in waxes.

Identifier: GO:0006633
Synonyms: fatty acid anabolism; fatty acid biosynthesis; fatty acid formation; fatty acid synthesis
Parent terms: is a fatty acid metabolic process; is a lipid biosynthetic process; is a monocarboxylic acid biosynthetic process
Child terms with annotated genes: unsaturated fatty acid biosynthetic process (1); lipoate biosynthetic process (1); long-chain fatty acid biosynthetic process (1)
Aspect: biological process
Evidence codes: IEA electronic annotation

Genes annotated directly: acts upstream of or within, IEA (7):
- PPT2 (holo-)
- FAS1 (tetrafunctional fatty acid synthase subunit)
- FAS2 (trifunctional fatty acid synthase subunit)
- ACC1 (acetyl-CoA carboxylase)
- ACP12 (acyl carrier protein)
- CEM1 (fatty acid synthase)
- ACP1 (Acp1p)

Further genes annotated to more specific terms (2):
LAB5, OLE2
